Organism: Mus musculus
Source: RegNetwork

Targets (337):
Wasf3, Vwa8, Stfa1, Cmtm4, Cyth1, Atp10d, Thop1, Gk, Pno1, Cox6a2, Rc3h2, Gsap, Pgr, Stum, Amph, Sidt2, Mapk8, Atp2b3, Rab38, Atp8a1, Csnk1g1, Mucl3, Pcbp4, Impdh1, Tsen15,
Dkk1, Klc2, Mapk7, Dcp2, Lag3, Nr6a1, Ppp3ca, Foxp2, Nek9, Arhgap9, Brk1, Sp140l2, Med8, Timeless, Fn1, Rragb, Ccn5, Hdac9, Nrip2, Maml2, Mtfr1l, Upf2, Izumo1r, Scn4a, Spink8,
Ube2l3, Vcl, Rps6kc1, Gmfg, Ide, Sfxn1, Helz, Smad4, Ckap5, Ubqln1, 4930562F07Rik, Numa1, Dvl3, Il17rd, Ndc1, Taok1, Slf2, Epb41, Mmab, Def6, Pou2f2, Elk1, Slitrk3, Trak2, Mapk10,
Tmem50a, Exo5, Fanca, Mark3, Lrrn1, Prph, Kat7, Zbtb39, Gckr, Ramp2, Tspan12, Sp8, Dnajc7, B3gnt1, Cadm2, Csnk2a1, Lratd1, Vezf1, Dcp1a, Madd, Rbm14, Myo1c, Pax3, Pygo2, Elk4,
Ell2, Mxd1, Spen, Pramel3a, Cryzl1, Hyou1, Macrod2, Blcap, Ptprg, Etnk1, Crb1, Satb1, Kdm6b, Osbpl7, Smad7, Vamp2, Ndn, BC030336, Cd226, Mylk2, Klhl2, Gas2, Kdm5b, Kif5a, Arl8b,
Snx15, Snx29, Nsl1, Crem, Dctd, D430041D05Rik, Gabrb3, Spp1, Sgcz, Setd7, Mxd4, Lyzl1, Dennd2b, Zfhx2, C2cd5, Khdrbs3, Sap30l, Gnao1, Slc39a7, Kcnj10, Tnks2, Coro2b, Gabarap, Ap2b1, St6galnac3,
Sat1, Cd320, Cul4b, Satb2, Asic1, Gjc1, Dguok, Snx4, Grhl2, Larp6, Qki, Adipor2, Wnk1, Luzp1, Slc1a2, Krt4, Shisa6, Selenoi, Smap2, Nsd3, Slc35f3, Plch1, Pcdh10, Ptcd1, Ercc8,
Ivns1abp, Arid2, Skap2, Myo18a, Snx30, Zc3h18, Zfp629, Tmem101, Nelfe, Pgd, Tmub2, Slc18a1, Chchd4, Tmco5a, Cit, Atpaf1, Cdh17, Cyc1, Wdr72, Zfp148, Nxph1, A930018P22Rik, Fat3, Chga, Pdgfd,
Myl12a, Spink5, Zfp407, Hspa1l, Ipo9, Snx27, Sp5, Il9r, Magea13, Slc30a3, Pik3ca, Bcl2, Insc, Mtf1, Azin2, Atp2b1, Klrk1, Zfp513, Dnajc5b, Nbas, Dcaf11, Spef1, Smcr8, Tsn, Gabrr1,
Adamts8, 1110038F14Rik, Tmod2, Kif2a, Anapc15, Tlnrd1, Tsc22d2, Tsku, Nrbp1, Ttc28, Itga1, Tmsb4x, Mef2d, Nts, Tgfbi, Map3k12, Cnot2, Tnfrsf1a, Hmga2, D930048N14Rik, Dchs1, Gabrb2, Prrt3, Ddhd2, Nckap1l,
Rimklb, Arpc5, Grk6, Ap3b1, Sdc2, Wsb2, Btg1, Golga7, Ubxn7, Tead2, Nol6, Pak4, Btrc, Pkdcc, Neu2, Dnajc25, B4galt4, Hif3a, Phgdh, Eloc, Rapgef2, Tpm3, Atxn7l3, Elf5, Ankzf1,
Crispld1, Polr3k, Marchf6, Aym1, Prtg, Sh2d2a, Negr1, Gabarapl2, Sh3bgrl2, Taok2, Cdcp3, Tram1, Gap43, Kdm2a, Hcfc1r1, Arfgef2, Snx12, Cachd1, Zfp384, Snrpa1, Lingo2, Irf9, Pafah1b1, Foxo3, Bloc1s5,
Tmem176a, Ptges3, Scn1a, Cnn3, Bcl3, Ubap1, Sema3a, Zfp91, Strc, Adm, Stap1, Arhgef40, Bltp1, Per1, Sebox, Slitrk5, Atxn1l, Galnt1, Gpd2, Cops4, Akr1a1, Ptprr, Nab2, Pcdh12, 4930417O22Rik,
Pacsin1, Rarg, Suclg1, Foxk2, Nfib, Pitpna, Gdap1l1, Nsd2, Gtf2i, E2f8, Selenok, Smg7

Regulator: mmu-miR-883a-5p
